microRNA set: regulation of sodium ion transport
Species: Homo sapiens
Database: miEAA, miRPathDB GO Biological process mature

microRNAs (9):
- hsa-miR-103a-3p
- hsa-miR-15b-5p
- hsa-miR-16-5p
- hsa-miR-185-5p
- hsa-miR-21-5p
- hsa-miR-3191-5p
- hsa-miR-422a
- hsa-miR-451a
- hsa-miR-9-3p
